Disease: Bardet-Biedl syndrome 2
Species: Danio rerio
Database: Alliance of Genome Resources disease annotations
Description: A Bardet-Biedl syndrome that has material basis in homozygous or compound heterozygous mutations in the BBS2 gene on chromosome 16q13.
Identifier: DOID:0110124
Synonyms: BARDET-BIEDL SYNDROME TYPE 2; BBS2; BBS2-RELATED CILIOPATHY
Parent terms: is a Bardet-Biedl syndrome
Evidence codes: IEA electronic annotation

Associated genes (1):
- bbs2 (Bardet-Biedl syndrome 2): implicated via orthology, IEA based on BBS2 (Hsa), Bbs2 (Mmu)
